Organism: Mus musculus
Source: miEAA, GO Annotations indirect mature

microRNAs (14):
mmu-miR-10b-5p, mmu-miR-706, mmu-miR-876-5p, mmu-miR-339-5p, mmu-miR-10a-5p, mmu-miR-431-5p, mmu-miR-709, mmu-miR-5135, mmu-miR-669e-5p, mmu-miR-694, mmu-miR-298-5p, mmu-miR-1199-5p, mmu-miR-363-5p, mmu-miR-546

microRNA set: DNA-directed 5'-3' RNA polymerase activity (GO:0003899)
